Organism: Gallus gallus
Source: Gene Ontology annotations
Aspect: molecular function
Evidence codes: IBA biological aspect of ancestor; IEA electronic annotation

Genes annotated directly (3):
- AADAC: enables, IEA
- SIRT1 (sirtuin 1): enables, IEA
- YDJC (YdjC homolog (bacterial)): enables, IBA

Genes annotated directly: enables, IBA; IEA (5):
- HDAC10
- NDST1 (N-deacetylase and N-sulfotransferase 1)
- NDST2 (N-deacetylase and N-sulfotransferase 2)
- NDST3 (N-deacetylase and N-sulfotransferase 3)
- NDST4 (N-deacetylase and N-sulfotransferase 4)

Further genes annotated to more specific terms (21):
- ADPRHL2 (ADP-ribosylhydrolase like 2)
- AMDHD2 (amidohydrolase domain containing 2)
- HDAC1
- HDAC11
- HDAC2
- HDAC3
- HDAC4
- HDAC7
- HDAC8
- HDAC9
- MIER1 (MIER1 transcriptional regulator)
- MIER2 (MIER family member 2)
- OARD1 (O-acyl-ADP-ribose deacylase 1)
- PCYT2 (phosphate cytidylyltransferase 2, ethanolamine)
- PIGL (phosphatidylinositol glycan anchor biosynthesis class L)
- SIRT2 (sirtuin 2)
- SIRT3 (sirtuin 3)
- SIRT4 (sirtuin 4)
- SIRT5 (sirtuin 5)
- SIRT6 (sirtuin 6)
- SUDS3 (SDS3 homolog, SIN3A corepressor complex component)

GO term: deacetylase activity
Catalysis of the hydrolysis of an acetyl group from a substrate molecule.
Identifier: GO:0019213
Parent terms: is a deacylase activity
Child terms with annotated genes: N-acetylglucosaminylphosphatidylinositol deacetylase activity (1); N-acetylglucosamine-6-phosphate deacetylase activity (1); protein lysine deacetylase activity (19); N-acetylglucosamine deacetylase activity (3); O-acetyl-ADP-ribose deacetylase activity (2); heparan sulfate N-deacetylase activity (3)
